Organism: Bos taurus
Source: Gene Ontology annotations
Aspect: biological process
Evidence codes: IBA biological aspect of ancestor; IEA electronic annotation; ISS sequence or structural similarity

Genes annotated directly (3):
- ALKBH7 (alkB homolog 7): involved in, IEA; ISS
- JMJD6 (jumonji domain containing 6, arginine demethylase and lysine hydroxylase): involved in, ISS
- ALKBH1 (alkB homolog 1, histone H2A dioxygenase): involved in, IBA; IEA

GO term: oxidative RNA demethylation
The removal of the methyl group from one or more nucleotides within an RNA molecule involving oxidation (i.e. electron loss) of one or more atoms.
Identifier: GO:0035513
Parent terms: is a RNA modification; is a oxidative demethylation
